# Proteins Involved in Ulcerative Colitis

Organism: Homo sapiens
Source: Enrichr library Elsevier Pathway Collection
Set type: genes taking part in a curated pathway
Resource: http://www.transgene.ru/disease-pathways/

Genes (141):
CHST1 CCL3 NOS2 HPSE CA1 STX2 PTEN IFNA2 IGHE CD86 IL11 CD40LG TNF IL1RN MICA TUBB ICAM1 SPP1 MUC2 MEFV LEP HLA-DRB1 PTGS2 LTF BIRC5
IL33 CLDN2 CD5 IL13 APOE HLA-B EGF CD44 FASLG HSPD1 HSPE1 STAT3 ALB IFNB1 CA2 LYZ ITGA4 STAT4 JAK2 CXCL12 NR1I2 CTNNB1 EPX IL2 TLR4
AKT1 KNG1 IFNG CXCL8 HGF F2 PTPRO RELA TGFA TNFSF12 MLH1 MMP12 NOD2 TXNIP IL1B PLG FCGR2A CSF2RA FASN FGF7 IL5 CTSG TPM3 CARD8 IL2RA
CD34 PSMD4 KDR STAT1 POMC FGF2 TAC1 IL19 MYC CTLA4 SOCS3 TSLP REG3A TNFRSF1B IL4 IL22 UCN MADCAM1 TXN IDO1 TFF3 NR3C1 MMP9 CD28 TGFB1
CX3CR1 TST VEGFA IL6 TBX21 LGALS9 CCL11 TACR2 EDN1 CXCR2 PPARG ELANE SOD1 CRP IRF4 MBL2 HLA-C FAS TP53 F2RL3 GSTT1 PTPRS KLRB1 MUTYH HNF4A
MYO9B CCL20 CXCR4 MIF COL18A1 IL15 CDH1 CCND1 CDKN2A SELL CD14 HTR4 IL10 DMBT1 IL17A ERN2
